Gene list: Diabetic Mononeuropathy
Species: Homo sapiens
Database: Enrichr library GeDiPNet 2023
Set type: genes associated with a disease
Resource: http://gedipnet.bicnirrh.res.in/

Genes (14):
- CHRM2 (cholinergic receptor muscarinic 2)
- NTF3 (neurotrophin 3)
- MMP2 (matrix metallopeptidase 2)
- GRM5 (glutamate metabotropic receptor 5)
- INSR (insulin receptor)
- TLR4 (toll like receptor 4)
- HGF (hepatocyte growth factor)
- MMP9 (matrix metallopeptidase 9)
- CASP3 (caspase 3)
- TGFB1 (transforming growth factor beta 1)
- MME (membrane metalloendopeptidase)
- CAT (catalase)
- SGK1 (serum/glucocorticoid regulated kinase 1)
- LEPR (leptin receptor)
